B cell activation
Rattus norvegicus, PANTHER Pathway, Enrichment Map gene sets

Identifier: P00010
Note: members projected from human orthologs

Genes (49):
Vav2, Ppp3cb, Btk, Prkcd, Pik3cg, Ppp3ca, Vav3, Mapk8, Ptpn6, Fos, Nfkbia, Mapk12, Rac1, Hras, Raf1, Ikbkb, Map2k2, Araf, Mapk10, Mapk13, Pik3cd, Itpr1, Itpr2, Jun, Cd79b,
Syk, Vav1, Map2k1, Sos1, Map3k2, Pik3cb, Mapk14, Blnk, Plcg2, Nfkbil1, Nras, Mapk3, Mapk11, Prkcb, Ptprc, Mapk9, Map3k3, Lyn, Mapk1, Itpr3, Rac2, Grb2, Chuk, Cd22
